Relations of Homo sapiens EIF3D in curated interaction databases, through Pathway Commons

EIF3D interacts with ABCE1 (BioGRID) [PMID 25659154]; ACE2 (BioGRID) [PMID 36057605]; ACTB (IntAct) [PMID 15047060]; ADNP (BioGRID) [PMID 33961781]; AHCY (IntAct) [PMID 28877994]; ANGEL1 (BioGRID) [PMID 24981860]; ANKRD28 (IntAct/BioGRID) [PMID 32296183]; ANXA1 (IntAct) [PMID 15047060]; ANXA2 (IntAct) [PMID 15047060]; ANXA6 (IntAct) [PMID 15047060]; APBB1 (IntAct) [PMID 24284412]; ARHGAP24 (BioGRID) [PMID 36168627]; ATG13 (BioGRID) [PMID 35271311]; ATG16L1 (BioGRID) [PMID 30196744, 37689310]; ATP5F1A (IntAct) [PMID 15047060]; B2M (IntAct) [PMID 28169297]; BAP1 (BioGRID) [PMID 35446349]; BCAR1 (IntAct) [PMID 28007913]; BCOR (BioGRID) [PMID 26687479]; BEND5 (IntAct/BioGRID) [PMID 25416956]; BIRC3 (BioGRID) [PMID 30948266]; BMI1 (IntAct/BioGRID) [PMID 34316702]; BRD4 (BioGRID) [PMID 31239290]; BTF3 (BioGRID) [PMID 33644029]; CAND1 (IntAct/BioGRID) [PMID 21145461].
EIF3D interacts with CAPZB (BioGRID) [PMID 35271311]; CBLL1 (IntAct/BioGRID) [PMID 36266428]; CCDC125 (IntAct/BioGRID) [PMID 32296183]; CCDC57 (IntAct/BioGRID) [PMID 32296183]; CCDC8 (BioGRID) [PMID 24711643]; CD274 (BioGRID) [PMID 36376293]; CD4 (IntAct/BioGRID) [PMID 15047060]; CD74 (IntAct/BioGRID) [PMID 30833792]; CDC42 (BioGRID) [PMID 31478661]; CDK11A (BioGRID) [PMID 36736316]; CDK11B (BioGRID) [PMID 36736316]; CEP70 (IntAct/BioGRID) [PMID 32296183]; CFL1 (IntAct/BioGRID) [PMID 30021884]; CFTR (IntAct) [PMID 36012204]; CHD4 (BioGRID) [PMID 28977666, 33961781]; CIAO1 (BioGRID) [PMID 37689310]; CIC (BioGRID) [PMID 29844126]; CREBBP (BioGRID) [PMID 28680062]; CSNK2A1 (IntAct/BioGRID) [PMID 32707033, 35271311, 36736316]; CSNK2A2 (IntAct/BioGRID) [PMID 32707033, 36736316]; CSNK2A3 (BioGRID) [PMID 36736316]; CSNK2B (BioGRID) [PMID 35271311]; CTTN (IntAct) [PMID 28877994]; CUL3 (BioGRID) [PMID 31280863, 35563538]; CYLD (BioGRID) [PMID 27591049].
EIF3D interacts with DCAF4 (BioGRID) [PMID 37689310]; DCTN1 (BioGRID) [PMID 35831314]; DDA1 (BioGRID) [PMID 37689310]; DDRGK1 (BioGRID) [PMID 32807901]; DDX3X (IntAct/BioGRID) [PMID 15047060, 18628297, 22863883, 35831314]; DDX5 (IntAct) [PMID 15047060]; DDX6 (BioGRID) [PMID 35271311]; DDX60 (IntAct/BioGRID) [PMID 30833792]; DHRS2 (IntAct) [PMID 15047060]; DLD (IntAct/BioGRID) [PMID 29128334]; DNAJB11 (IntAct/BioGRID) [PMID 21900206]; DNM1L (IntAct/BioGRID) [PMID 29128334]; DOCK6 (IntAct/BioGRID) [PMID 32203420]; DVL3 (IntAct/BioGRID) [PMID 32296183]; DYRK2 (IntAct) [PMID 32707033]; E2F1 (BIND) [PMID 12808131]; EEF1B2 (IntAct) [PMID 15047060]; EFTUD2 (BioGRID) [PMID 28515276]; EIF1B (IntAct/BioGRID) [PMID 17353931]; EIF2S1 (HPRD) [PMID 11331597]; EIF2S3 (BioGRID) [PMID 35271311]; EIF3A (IntAct/DIP/BioGRID/HPRD) [PMID 9341143, 9822659, 14519125, 17353931, 18599441, 22190034 and 8 more]; EIF3B (IntAct/DIP/BioGRID/HPRD) [PMID 9822659, 11331597, 14519125, 15047060, 18599441, 18628297 and 7 more]; EIF3C (IntAct/DIP/BioGRID/HPRD) [PMID 9822659, 14519125, 15047060, 18599441, 22190034, 22863883 and 6 more]; EIF3CL (BioGRID) [PMID 26344197, 33961781].
EIF3D interacts with EIF3E (IntAct/DIP/BioGRID/HPRD) [PMID 9822659, 14519125, 15047060, 17403899, 18599441, 20890303 and 10 more]; EIF3F (IntAct/DIP/BioGRID/HPRD) [PMID 9822659, 14519125, 18599441, 19615732, 22190034, 22939629 and 8 more]; EIF3G (IntAct/DIP/BioGRID/HPRD) [PMID 9822659, 14519125, 18599441, 22190034, 22939629, 24981860 and 5 more]; EIF3H (IntAct/DIP/BioGRID/HPRD) [PMID 9822659, 14519125, 18599441, 19615732, 22190034, 22863883 and 9 more]; EIF3I (IntAct/DIP/BioGRID/HPRD) [PMID 9822659, 14519125, 15047060, 18599441, 22190034, 22939629 and 6 more]; EIF3J (IntAct/DIP/BioGRID/HPRD) [PMID 9822659, 14519125, 18599441, 22190034, 35831314]; EIF3K (IntAct/DIP/BioGRID/HPRD) [PMID 14519125, 15047060, 18599441, 22190034, 22863883, 22939629 and 5 more]; EIF3L (IntAct/DIP/BioGRID/HPRD) [PMID 11590142, 18599441, 22190034, 22863883, 22939629, 23623729 and 6 more]; EIF3M (IntAct/DIP/BioGRID) [PMID 15047060, 17403899, 18599441, 22190034, 22939629, 23623729 and 6 more]; EIF4A1 (IntAct/BioGRID) [PMID 28514442, 33961781]; EIF4A2 (IntAct/BioGRID) [PMID 15047060, 17353931, 24981860]; EIF4B (BioGRID) [PMID 29228324]; EIF4E (IntAct/BioGRID) [PMID 24981860]; EIF4EBP1 (BioGRID) [PMID 24981860]; EIF4EBP2 (BioGRID) [PMID 24981860]; EIF4ENIF1 (BioGRID) [PMID 24981860]; EIF4G1 (BioGRID/HPRD) [PMID 11331597, 24248602, 24981860]; EIF4G3 (BioGRID) [PMID 24981860]; EIF5 (BioGRID/HPRD) [PMID 11331597, 35271311]; ELF1 (HPRD) [PMID 11331597]; ENO1 (IntAct) [PMID 15047060]; ENY2 (BioGRID) [PMID 35271311]; EP300 (BioGRID) [PMID 33742100]; ERCC6 (BioGRID) [PMID 31722399]; ESR1 (IntAct/BioGRID) [PMID 31527615].
EIF3D interacts with ESR2 (BioGRID) [PMID 29509190]; ETS1 (IntAct) [PMID 20195357]; EZH2 (BioGRID) [PMID 36517590]; FARSB (IntAct) [PMID 15047060]; FBXW11 (BioGRID) [PMID 25515538]; FBXW7 (BioGRID) [PMID 33658012]; FN1 (BioGRID) [PMID 19738201]; FZR1 (BioGRID) [PMID 33306668]; G3BP1 (BioGRID) [PMID 26777405]; GAN (BioGRID) [PMID 26460568]; GAPDH (IntAct) [PMID 15047060]; GATAD2B (BioGRID) [PMID 33961781]; GNAI2 (IntAct) [PMID 15047060]; GOLGA6L9 (IntAct/BioGRID) [PMID 32296183]; GRB2 (IntAct) [PMID 17474147]; GSPT1 (BioGRID) [PMID 35271311]; H2BC10 (IntAct) [PMID 15047060]; H2BC4 (IntAct) [PMID 15047060]; H2BC6 (IntAct) [PMID 15047060]; H2BC7 (IntAct) [PMID 15047060]; H2BC8 (IntAct) [PMID 15047060]; HAX1 (BioGRID) [PMID 20171186]; HERC2 (IntAct/BioGRID) [PMID 25476789, 29426014, 30279242, 33961781]; HEXIM1 (BioGRID) [PMID 29845934]; HLA-B (IntAct) [PMID 17353931].
EIF3D interacts with HNRNPA1 (IntAct) [PMID 15047060]; HNRNPA2B1 (IntAct) [PMID 15047060]; HNRNPD (IntAct) [PMID 15047060]; HNRNPH1 (IntAct) [PMID 15047060]; HNRNPU (BioGRID) [PMID 22863883]; HOMER3 (IntAct/BioGRID) [PMID 25416956, 32296183]; HOOK2 (IntAct/BioGRID) [PMID 32296183]; HSD17B10 (IntAct/BioGRID) [PMID 29128334]; HSF2BP (IntAct/BioGRID) [PMID 32296183]; HSP90AA1 (IntAct) [PMID 15047060]; HSP90AB1 (IntAct) [PMID 15047060]; HSPA5 (BioGRID) [PMID 31669222]; HSPA8 (IntAct/BioGRID) [PMID 15047060, 32687490]; HSPD1 (IntAct) [PMID 15047060]; IKBKE (IntAct) [PMID 17353931]; ITFG1 (BioGRID) [PMID 25437307]; JUN (IntAct) [PMID 25609649]; KCTD10 (BioGRID) [PMID 31280863]; KIF14 (BioGRID) [PMID 31586073]; KIFC3 (IntAct/BioGRID) [PMID 32296183]; KLF16 (IntAct/BioGRID) [PMID 35140242]; KLF8 (IntAct/BioGRID) [PMID 35140242]; KPNB1 (IntAct) [PMID 15047060]; KRAS (BioGRID) [PMID 27684187]; LARP7 (BioGRID) [PMID 29845934].
EIF3D interacts with LCK (IntAct) [PMID 15047060]; LIN28A (IntAct) [PMID 34816099]; LRPPRC (IntAct) [PMID 15047060]; LRRK2 (IntAct) [PMID 31046837]; LZTS2 (IntAct/BioGRID) [PMID 25416956]; MAPT (IntAct) [PMID 35063084]; MATR3 (IntAct/BioGRID) [PMID 26496610]; MBD3 (BioGRID) [PMID 33961781]; MCC (IntAct) [PMID 17353931]; MCM2 (BioGRID) [PMID 25963833]; MECOM (BioGRID) [PMID 30462309]; MEPCE (BioGRID) [PMID 29845934]; METAP2 (BioGRID) [PMID 35271311]; MKI67 (IntAct/BioGRID) [PMID 26949251]; MME (IntAct) [PMID 15047060]; MORN3 (IntAct/BioGRID) [PMID 32296183]; MTA1 (BioGRID) [PMID 33961781]; MTA3 (BioGRID) [PMID 33961781]; MTUS2 (IntAct/BioGRID) [PMID 32296183]; MYC (BioGRID) [PMID 29467282, 36424410]; MYL12A (IntAct) [PMID 15047060]; MYL6 (IntAct) [PMID 15047060]; NAA40 (BioGRID) [PMID 33916271]; NANOG (BioGRID) [PMID 26687479]; NAPA (IntAct) [PMID 28877994].
EIF3D interacts with NAPG (IntAct) [PMID 28877994]; NCL (IntAct/BioGRID) [PMID 15047060, 22939629]; NDN (IntAct/BioGRID) [PMID 32529326]; NFX1 (BioGRID) [PMID 31059266]; NGEF (IntAct/BioGRID) [PMID 32203420]; NPM1 (IntAct) [PMID 15047060]; NR2C2 (BioGRID) [PMID 30463901]; NTRK1 (BioGRID) [PMID 25921289]; NUDCD2 (BioGRID) [PMID 32665550]; NUPR1 (BioGRID) [PMID 32780723]; ODF2 (IntAct) [PMID 35709258]; OGT (BioGRID) [PMID 32994395]; PAK4 (IntAct) [PMID 29100370]; PDIA4 (BioGRID) [PMID 35831314]; PDZD8 (BioGRID) [PMID 35271311]; PHB1 (IntAct) [PMID 15047060]; PHGDH (IntAct) [PMID 28877994]; PHLDA1 (IntAct/BioGRID/HPRD) [PMID 11369516]; PICK1 (IntAct/BioGRID) [PMID 32296183]; PLEKHA4 (BioGRID) [PMID 31091453]; PLEKHA7 (IntAct) [PMID 28877994]; POLR2C (BioGRID) [PMID 34079125]; POLR2G (IntAct/BioGRID) [PMID 32296183]; POU5F1 (BioGRID) [PMID 26687479]; PPM1H (IntAct) [PMID 31663853].
EIF3D interacts with PRDM16 (BioGRID) [PMID 30462309]; PRKN (BioGRID) [PMID 35256949, 35509820, 35987950]; PRMT1 (BioGRID) [PMID 34728620, 35271311]; PRRC2B (BioGRID) [PMID 33961781]; PSMD12 (IntAct/BioGRID) [PMID 20890303]; PSPC1 (BioGRID) [PMID 35271311]; PYHIN1 (BioGRID) [PMID 28077445]; RACK1 (IntAct) [PMID 15047060]; RAD21 (BioGRID) [PMID 22145905]; RAF1 (IntAct/BioGRID) [PMID 27173435, 37045861]; RAN (IntAct) [PMID 15047060]; RB1CC1 (BioGRID) [PMID 34226595]; RBM39 (BioGRID) [PMID 28302793]; RBM8A (BioGRID) [PMID 35271311]; RECQL4 (BioGRID) [PMID 29229926]; REL (IntAct/BioGRID) [PMID 25416956]; RNF123 (BioGRID) [PMID 29676528]; RNF2 (BioGRID) [PMID 24457600]; RPL11 (IntAct) [PMID 15047060]; RPL18 (IntAct) [PMID 15047060]; RPL22 (IntAct) [PMID 15047060]; RPL23A (BioGRID) [PMID 22863883]; RPL35 (BioGRID) [PMID 22863883]; RPL5 (BioGRID) [PMID 35271311]; RPL7 (IntAct) [PMID 15047060].
EIF3D interacts with RPL7A (IntAct) [PMID 15047060]; RPLP0 (IntAct) [PMID 15047060]; RPLP1 (IntAct) [PMID 15047060]; RPN1 (IntAct) [PMID 28877994]; RPN2 (BioGRID) [PMID 36168628]; RPRD1B (IntAct) [PMID 28877994]; RPS10 (IntAct) [PMID 15047060]; RPS11 (BioGRID) [PMID 22863883, 35271311]; RPS12 (IntAct/BioGRID) [PMID 15047060, 22863883]; RPS13 (IntAct) [PMID 15047060]; RPS16 (BioGRID) [PMID 35271311]; RPS18 (IntAct/BioGRID) [PMID 15047060, 22863883]; RPS19 (IntAct) [PMID 15047060]; RPS20 (BioGRID) [PMID 22863883]; RPS24 (IntAct) [PMID 15047060]; RPS27 (BioGRID) [PMID 22863883]; RPS28 (BioGRID) [PMID 22863883]; RPS3A (IntAct) [PMID 15047060]; RPS4X (IntAct/BioGRID) [PMID 15047060, 22863883]; RPS6KA2 (BioGRID) [PMID 36736316]; RPS7 (IntAct) [PMID 15047060]; RPS8 (IntAct) [PMID 15047060]; RPS9 (IntAct/BioGRID) [PMID 15047060, 22863883]; RPSA (IntAct) [PMID 15047060, 28877994]; RRBP1 (IntAct) [PMID 28877994].
EIF3D interacts with RSPH1 (IntAct) [PMID 35914814]; RSPRY1 (IntAct) [PMID 28877994]; SAE1 (BioGRID) [PMID 35271311]; SAFB (IntAct) [PMID 28877994]; SART3 (BioGRID) [PMID 35831314]; SAT1 (IntAct/BioGRID) [PMID 25416956]; SCYL1 (IntAct/BioGRID) [PMID 32707033]; SDC4 (IntAct) [PMID 28877994]; SEC13 (IntAct) [PMID 28877994]; SEC23A (IntAct) [PMID 28877994]; SEC23B (IntAct) [PMID 28877994]; SEC24C (IntAct) [PMID 28877994]; SEH1L (IntAct) [PMID 28877994]; SEMA7A (IntAct) [PMID 28877994]; SEPHS1 (IntAct) [PMID 28877994]; SEPTIN2 (IntAct) [PMID 28877994]; SEPTIN7 (IntAct) [PMID 28877994]; SERPINH1 (IntAct) [PMID 28877994]; SET (IntAct) [PMID 28877994]; SETD1A (IntAct) [PMID 28877994]; SF1 (IntAct) [PMID 28877994]; SFPQ (IntAct) [PMID 28877994]; SGF29 (IntAct) [PMID 28877994]; SGTA (IntAct) [PMID 28877994]; SH3GL1 (IntAct) [PMID 28877994].
EIF3D interacts with SH3KBP1 (IntAct) [PMID 28877994]; SHKBP1 (IntAct) [PMID 28877994]; SIPA1L3 (IntAct) [PMID 28877994]; SIRT7 (BioGRID) [PMID 22586326]; SLBP (IntAct) [PMID 28877994]; SLFN11 (BioGRID) [PMID 33863777]; SMAD2 (IntAct) [PMID 20195357]; SMN1 (IntAct) [PMID 28877994]; SMN2 (IntAct) [PMID 28877994]; SMTN (IntAct) [PMID 28877994]; SNCA (BioGRID) [PMID 36634849]; SNRNP70 (IntAct) [PMID 28877994]; SNW1 (IntAct) [PMID 28877994]; SNX9 (IntAct) [PMID 28877994]; SOD1 (IntAct/BioGRID) [PMID 29128334]; SORBS1 (IntAct) [PMID 28877994]; SORBS2 (IntAct) [PMID 28877994]; SPINT1 (IntAct) [PMID 28877994]; SPTAN1 (IntAct) [PMID 28877994]; SPTBN1 (IntAct) [PMID 28877994]; SQSTM1 (IntAct) [PMID 28877994]; SRC (IntAct) [PMID 17474147, 28877994]; SRP68 (BioGRID) [PMID 35271311]; SRP72 (BioGRID) [PMID 35271311]; SRP9 (BioGRID) [PMID 35271311].
EIF3D interacts with SRRM2 (IntAct) [PMID 28877994]; SRRT (IntAct) [PMID 28877994]; SRSF5 (BioGRID) [PMID 26344197]; SRSF7 (BioGRID) [PMID 26344197]; SSR1 (IntAct) [PMID 28877994]; SSRP1 (IntAct) [PMID 15047060]; STAU1 (BioGRID) [PMID 23125841, 36232890]; STIP1 (BioGRID) [PMID 33239621]; STK17A (BioGRID) [PMID 36736316]; STK17B (BioGRID) [PMID 36736316]; STK38L (IntAct) [PMID 30108113]; STOML2 (IntAct) [PMID 28877994]; STON2 (IntAct) [PMID 28877994]; SUPT4H1 (BioGRID) [PMID 26344197]; TAF1 (BIND) [PMID 12808131]; TENT5C (BioGRID) [PMID 32963011]; TFIP11 (IntAct/BioGRID) [PMID 32296183]; TNPO1 (IntAct) [PMID 15047060]; TPT1 (IntAct) [PMID 27607350]; TRIM23 (IntAct/BioGRID) [PMID 32296183]; TRIM25 (BioGRID) [PMID 29117863]; TRIM27 (IntAct/BioGRID) [PMID 25416956, 32296183]; TRIM28 (BioGRID) [PMID 29955894]; TRIM67 (BioGRID) [PMID 36215168]; TUBA1A (IntAct) [PMID 15047060].
EIF3D interacts with TUBB (IntAct) [PMID 15047060]; TUSC1 (BioGRID) [PMID 33961781]; UBB (IntAct) [PMID 15047060]; UBE2A (BioGRID) [PMID 28031328]; UBE2M (BioGRID) [PMID 28581483]; UFL1 (BioGRID) [PMID 32807901]; USP10 (BioGRID) [PMID 32382008]; USP3 (IntAct/BioGRID) [PMID 19615732]; VCAM1 (IntAct/BioGRID) [PMID 19738201, 22623428]; VDAC1 (IntAct) [PMID 15047060]; VDAC2 (IntAct) [PMID 15047060]; VDAC3 (IntAct) [PMID 15047060]; VIM (IntAct) [PMID 15047060]; VIRMA (BioGRID) [PMID 29507755]; WDR5 (BioGRID) [PMID 33022573]; WWP2 (BioGRID) [PMID 31048545]; XPO1 (BioGRID) [PMID 26673895]; YAP1 (BioGRID) [PMID 27684187]; YBX1 (IntAct) [PMID 15047060]; ZBTB18 (IntAct) [PMID 35800763]; ZC3H18 (BioGRID) [PMID 29298432]; ZNF598 (BioGRID) [PMID 28685749]; ZNF746 (BioGRID) [PMID 25315684]; ZRANB1 (IntAct/BioGRID) [PMID 32296183, 35944360].
EIF3D is in a complex with EIF3A (IntAct/CORUM) [PMID 14519125, 14681455, 16920360, 17322308]; EIF3B (IntAct/CORUM) [PMID 14519125, 14681455, 16920360, 17322308]; EIF3C (IntAct/CORUM) [PMID 14519125, 14681455, 16920360, 17322308]; EIF3E (IntAct/CORUM) [PMID 14519125, 14681455, 16920360, 17322308]; EIF3F (IntAct/CORUM) [PMID 14519125, 14681455, 16920360, 17322308]; EIF3G (IntAct/CORUM) [PMID 14519125, 14681455, 16920360, 17322308]; EIF3H (IntAct/CORUM) [PMID 14519125, 14681455, 16920360, 17322308]; EIF3I (IntAct/CORUM) [PMID 14519125, 14681455, 16920360, 17322308]; EIF3J (IntAct/CORUM) [PMID 14519125, 14681455, 16920360, 17322308]; EIF3K (IntAct/CORUM) [PMID 14519125, 14681455, 16920360, 17322308]; EIF3L (IntAct/CORUM) [PMID 14519125, 14681455, 16920360, 17322308]; EIF3M (IntAct/CORUM) [PMID 14681455, 16920360, 17322308].